Gene list: O-methyltransferase activity (GO:0008171)
Species: Drosophila melanogaster
Database: FlyEnrichr library GO Molecular Function 2018
Set type: genes annotated to a Gene Ontology molecular function

Genes (9):
- aft (adrift)
- bin3 (bicoid-interacting protein 3)
- CG11342 (uncharacterized protein)
- CG1239 (uncharacterized protein)
- CG8939 (uncharacterized protein)
- Cmtr1 (Cap methyltransferase 1)
- Hen1 (Hen1 methyltransferase)
- jhamt (juvenile hormone acid methyltransferase)
- Mrm2 (Mitochondrial rRNA methyltransferase 2)
